Organism: Mus musculus
Source: Alliance of Genome Resources disease annotations
Evidence codes: IEA electronic annotation

Associated genes (1):
- Nog (noggin): implicated via orthology, IEA based on NOG (Hsa)

Disease: brachydactyly type B2
A brachydactyly characterized by hypoplasia/aplasia of distal phalanges, distal symphalangism, fusion of carpal/tarsal bones, and partial cutaneous syndactyly that has material basis in mutations in the NOG gene on chromosome 17q22.
Identifier: DOID:0110975
Synonyms: BDB2
Parent terms: is a brachydactyly; is a genetic disease
